# Highly expressed in Mesoderm progenitor derived

Organism: Rattus norvegicus
Source: miEAA, Cellular miRNAome Highly expressed mature

microRNAs (3):
rno-miR-92a-3p, rno-miR-21-5p, rno-miR-148a-3p
